# carbohydrate mediated signaling

Organism: Homo sapiens
Source: Gene Ontology annotations
Aspect: biological process
Evidence codes: NAS non-traceable author statement; TAS traceable author statement

The series of molecular signals mediated by the detection of carbohydrate.

Genes annotated directly (2):
- CLEC7A (C-type lectin domain containing 7A): involved in, TAS PMID:11567029
- COLEC12 (collectin subfamily member 12): involved in, NAS PMID:11564734

Further genes annotated to more specific terms (7):
- USF1 (upstream transcription factor 1)
- NKX6-1 (NK6 homeobox 1)
- MLXIPL (MLX interacting protein like)
- ADCY8 (adenylate cyclase 8)
- PDX1 (pancreatic and duodenal homeobox 1)
- USF2 (upstream transcription factor 2, c-fos interacting)
- AGER (advanced glycosylation end-product specific receptor)

Identifier: GO:0009756
Synonyms: carbohydrate mediated signalling
Parent terms: is a signal transduction; part of cellular response to carbohydrate stimulus
Child terms with annotated genes: sugar mediated signaling pathway (7)
